Organism: Homo sapiens
Source: miEAA, GO Annotations indirect mature

microRNAs (514):
hsa-let-7a-2-3p, hsa-let-7a-5p, hsa-let-7b-5p, hsa-let-7c-3p, hsa-let-7e-5p, hsa-let-7g-3p, hsa-let-7i-5p, hsa-miR-1-3p, hsa-miR-101-3p, hsa-miR-103a-3p, hsa-miR-106a-5p, hsa-miR-106b-5p, hsa-miR-107, hsa-miR-10a-5p, hsa-miR-10b-5p, hsa-miR-1193, hsa-miR-1202, hsa-miR-1203, hsa-miR-122-5p, hsa-miR-1225-3p, hsa-miR-1227-3p, hsa-miR-122b-3p, hsa-miR-1238-3p, hsa-miR-124-3p, hsa-miR-1246,
hsa-miR-1251-5p, hsa-miR-1252-5p, hsa-miR-1253, hsa-miR-125a-3p, hsa-miR-125a-5p, hsa-miR-125b-5p, hsa-miR-126-3p, hsa-miR-1262, hsa-miR-1264, hsa-miR-1267, hsa-miR-1270, hsa-miR-1277-5p, hsa-miR-1279, hsa-miR-128-3p, hsa-miR-1285-3p, hsa-miR-1286, hsa-miR-1287-3p, hsa-miR-129-1-3p, hsa-miR-129-2-3p, hsa-miR-129-5p, hsa-miR-1292-5p, hsa-miR-1295b-5p, hsa-miR-130a-3p, hsa-miR-130b-3p, hsa-miR-130b-5p,
hsa-miR-132-3p, hsa-miR-1322, hsa-miR-133a-3p, hsa-miR-1343-3p, hsa-miR-137-3p, hsa-miR-138-5p, hsa-miR-139-3p, hsa-miR-140-5p, hsa-miR-143-3p, hsa-miR-143-5p, hsa-miR-1468-3p, hsa-miR-146a-5p, hsa-miR-146b-5p, hsa-miR-148b-3p, hsa-miR-150-5p, hsa-miR-151a-5p, hsa-miR-152-3p, hsa-miR-155-5p, hsa-miR-15a-5p, hsa-miR-15b-5p, hsa-miR-16-5p, hsa-miR-17-5p, hsa-miR-181a-5p, hsa-miR-181c-5p, hsa-miR-1827,
hsa-miR-185-3p, hsa-miR-186-3p, hsa-miR-186-5p, hsa-miR-18a-3p, hsa-miR-190a-3p, hsa-miR-191-5p, hsa-miR-1910-3p, hsa-miR-1912-3p, hsa-miR-192-5p, hsa-miR-193a-5p, hsa-miR-193b-3p, hsa-miR-195-5p, hsa-miR-196a-3p, hsa-miR-199a-5p, hsa-miR-199b-5p, hsa-miR-19a-3p, hsa-miR-19b-3p, hsa-miR-200c-3p, hsa-miR-203a-5p, hsa-miR-204-5p, hsa-miR-208a-3p, hsa-miR-208b-3p, hsa-miR-20a-5p, hsa-miR-20b-5p, hsa-miR-21-3p,
hsa-miR-21-5p, hsa-miR-210-3p, hsa-miR-211-5p, hsa-miR-212-3p, hsa-miR-214-3p, hsa-miR-215-5p, hsa-miR-218-1-3p, hsa-miR-218-5p, hsa-miR-219a-5p, hsa-miR-221-3p, hsa-miR-222-3p, hsa-miR-2392, hsa-miR-23a-3p, hsa-miR-23b-3p, hsa-miR-24-3p, hsa-miR-25-3p, hsa-miR-25-5p, hsa-miR-2681-5p, hsa-miR-27a-3p, hsa-miR-27b-3p, hsa-miR-296-3p, hsa-miR-296-5p, hsa-miR-299-5p, hsa-miR-29a-3p, hsa-miR-29b-3p,
hsa-miR-301a-3p, hsa-miR-301b-3p, hsa-miR-302a-5p, hsa-miR-3065-5p, hsa-miR-30a-5p, hsa-miR-30b-5p, hsa-miR-30c-5p, hsa-miR-30d-5p, hsa-miR-30e-5p, hsa-miR-31-5p, hsa-miR-3120-3p, hsa-miR-3122, hsa-miR-3125, hsa-miR-3127-3p, hsa-miR-3130-5p, hsa-miR-3134, hsa-miR-3135b, hsa-miR-3136-3p, hsa-miR-3148, hsa-miR-3158-5p, hsa-miR-3163, hsa-miR-3187-3p, hsa-miR-3187-5p, hsa-miR-3194-3p, hsa-miR-3198,
hsa-miR-32-5p, hsa-miR-329-3p, hsa-miR-331-3p, hsa-miR-335-5p, hsa-miR-338-3p, hsa-miR-340-3p, hsa-miR-340-5p, hsa-miR-345-3p, hsa-miR-346, hsa-miR-34a-5p, hsa-miR-34b-3p, hsa-miR-34c-5p, hsa-miR-3529-3p, hsa-miR-3609, hsa-miR-3613-3p, hsa-miR-3616-5p, hsa-miR-3618, hsa-miR-3619-5p, hsa-miR-362-3p, hsa-miR-3622a-3p, hsa-miR-3622a-5p, hsa-miR-3622b-3p, hsa-miR-3622b-5p, hsa-miR-363-3p, hsa-miR-3652,
hsa-miR-3658, hsa-miR-365a-3p, hsa-miR-3662, hsa-miR-3663-3p, hsa-miR-3666, hsa-miR-367-3p, hsa-miR-367-5p, hsa-miR-3672, hsa-miR-3674, hsa-miR-3675-5p, hsa-miR-3688-3p, hsa-miR-369-3p, hsa-miR-3692-5p, hsa-miR-376a-3p, hsa-miR-3913-5p, hsa-miR-3916, hsa-miR-3924, hsa-miR-3934-5p, hsa-miR-3941, hsa-miR-3943, hsa-miR-3972, hsa-miR-410-3p, hsa-miR-421, hsa-miR-424-5p, hsa-miR-4253,
hsa-miR-4269, hsa-miR-4276, hsa-miR-4278, hsa-miR-4279, hsa-miR-4295, hsa-miR-4305, hsa-miR-4307, hsa-miR-4309, hsa-miR-431-5p, hsa-miR-4313, hsa-miR-4315, hsa-miR-4316, hsa-miR-4317, hsa-miR-432-3p, hsa-miR-4423-5p, hsa-miR-4424, hsa-miR-4428, hsa-miR-4430, hsa-miR-4433a-3p, hsa-miR-4434, hsa-miR-4435, hsa-miR-4450, hsa-miR-4464, hsa-miR-4470, hsa-miR-4475,
hsa-miR-448, hsa-miR-4482-5p, hsa-miR-4489, hsa-miR-4490, hsa-miR-4504, hsa-miR-4505, hsa-miR-450a-1-3p, hsa-miR-450b-3p, hsa-miR-4516, hsa-miR-4519, hsa-miR-4524a-5p, hsa-miR-4524b-3p, hsa-miR-4524b-5p, hsa-miR-4531, hsa-miR-4533, hsa-miR-454-3p, hsa-miR-454-5p, hsa-miR-455-5p, hsa-miR-4640-5p, hsa-miR-4643, hsa-miR-4653-3p, hsa-miR-4656, hsa-miR-4659a-5p, hsa-miR-4659b-5p, hsa-miR-466,
hsa-miR-4663, hsa-miR-4667-5p, hsa-miR-4683, hsa-miR-4687-5p, hsa-miR-4688, hsa-miR-4690-3p, hsa-miR-4695-5p, hsa-miR-4700-5p, hsa-miR-4701-3p, hsa-miR-4701-5p, hsa-miR-4713-3p, hsa-miR-4715-3p, hsa-miR-4717-5p, hsa-miR-4720-5p, hsa-miR-4722-5p, hsa-miR-4726-5p, hsa-miR-4731-5p, hsa-miR-4732-5p, hsa-miR-4735-5p, hsa-miR-4743-5p, hsa-miR-4748, hsa-miR-4753-3p, hsa-miR-4755-3p, hsa-miR-4768-3p, hsa-miR-4768-5p,
hsa-miR-4772-5p, hsa-miR-4773, hsa-miR-4774-5p, hsa-miR-4775, hsa-miR-4776-3p, hsa-miR-4782-3p, hsa-miR-4786-3p, hsa-miR-4786-5p, hsa-miR-4789-3p, hsa-miR-4789-5p, hsa-miR-4790-5p, hsa-miR-4793-5p, hsa-miR-4795-5p, hsa-miR-4799-3p, hsa-miR-4802-3p, hsa-miR-484, hsa-miR-485-5p, hsa-miR-486-5p, hsa-miR-487a-3p, hsa-miR-489-3p, hsa-miR-493-5p, hsa-miR-496, hsa-miR-497-5p, hsa-miR-499a-5p, hsa-miR-5006-5p,
hsa-miR-5007-5p, hsa-miR-5008-5p, hsa-miR-500a-3p, hsa-miR-500b-3p, hsa-miR-5011-5p, hsa-miR-503-3p, hsa-miR-503-5p, hsa-miR-504-3p, hsa-miR-505-3p, hsa-miR-5089-5p, hsa-miR-511-3p, hsa-miR-511-5p, hsa-miR-513a-5p, hsa-miR-517-5p, hsa-miR-5186, hsa-miR-5187-5p, hsa-miR-5189-3p, hsa-miR-5189-5p, hsa-miR-5190, hsa-miR-5193, hsa-miR-5197-5p, hsa-miR-519a-3p, hsa-miR-519b-3p, hsa-miR-519c-3p, hsa-miR-519d-3p,
hsa-miR-520d-5p, hsa-miR-520g-3p, hsa-miR-520h, hsa-miR-524-5p, hsa-miR-526b-3p, hsa-miR-526b-5p, hsa-miR-539-5p, hsa-miR-542-3p, hsa-miR-544a, hsa-miR-544b, hsa-miR-545-3p, hsa-miR-548a-3p, hsa-miR-548ac, hsa-miR-548ae-3p, hsa-miR-548ah-3p, hsa-miR-548ah-5p, hsa-miR-548aj-3p, hsa-miR-548aj-5p, hsa-miR-548am-3p, hsa-miR-548aq-3p, hsa-miR-548ar-3p, hsa-miR-548aw, hsa-miR-548az-3p, hsa-miR-548az-5p, hsa-miR-548bb-3p,
hsa-miR-548c-3p, hsa-miR-548d-3p, hsa-miR-548e-3p, hsa-miR-548e-5p, hsa-miR-548f-3p, hsa-miR-548f-5p, hsa-miR-548g-5p, hsa-miR-548h-3p, hsa-miR-548j-3p, hsa-miR-548p, hsa-miR-548s, hsa-miR-548t-5p, hsa-miR-548u, hsa-miR-548x-3p, hsa-miR-548x-5p, hsa-miR-548z, hsa-miR-549a-3p, hsa-miR-552-3p, hsa-miR-555, hsa-miR-5571-5p, hsa-miR-5580-3p, hsa-miR-5582-3p, hsa-miR-5588-5p, hsa-miR-5589-5p, hsa-miR-5590-5p,
hsa-miR-5591-3p, hsa-miR-561-3p, hsa-miR-564, hsa-miR-5684, hsa-miR-5685, hsa-miR-5691, hsa-miR-5693, hsa-miR-5698, hsa-miR-5701, hsa-miR-5703, hsa-miR-573, hsa-miR-576-3p, hsa-miR-5787, hsa-miR-582-5p, hsa-miR-588, hsa-miR-589-3p, hsa-miR-590-3p, hsa-miR-596, hsa-miR-602, hsa-miR-603, hsa-miR-6071, hsa-miR-6082, hsa-miR-6085, hsa-miR-6089, hsa-miR-612,
hsa-miR-6124, hsa-miR-6125, hsa-miR-615-3p, hsa-miR-6165, hsa-miR-618, hsa-miR-620, hsa-miR-624-3p, hsa-miR-631, hsa-miR-638, hsa-miR-646, hsa-miR-6499-3p, hsa-miR-6501-5p, hsa-miR-6508-3p, hsa-miR-6511a-5p, hsa-miR-6513-5p, hsa-miR-6515-3p, hsa-miR-655-5p, hsa-miR-658, hsa-miR-660-3p, hsa-miR-663a, hsa-miR-665, hsa-miR-670-3p, hsa-miR-6715b-5p, hsa-miR-6721-5p, hsa-miR-6728-3p,
hsa-miR-6728-5p, hsa-miR-6736-5p, hsa-miR-6740-5p, hsa-miR-6742-3p, hsa-miR-6743-5p, hsa-miR-6749-3p, hsa-miR-6756-3p, hsa-miR-676-5p, hsa-miR-6760-5p, hsa-miR-6765-3p, hsa-miR-6766-3p, hsa-miR-6778-3p, hsa-miR-6779-3p, hsa-miR-6783-3p, hsa-miR-6784-5p, hsa-miR-6787-3p, hsa-miR-6789-5p, hsa-miR-6791-3p, hsa-miR-6798-5p, hsa-miR-6805-3p, hsa-miR-6807-5p, hsa-miR-6809-3p, hsa-miR-6809-5p, hsa-miR-6813-5p, hsa-miR-6817-3p,
hsa-miR-6824-5p, hsa-miR-6827-3p, hsa-miR-6829-3p, hsa-miR-6830-3p, hsa-miR-6832-3p, hsa-miR-6832-5p, hsa-miR-6833-3p, hsa-miR-6838-5p, hsa-miR-6840-3p, hsa-miR-6843-3p, hsa-miR-6848-3p, hsa-miR-6852-5p, hsa-miR-6853-5p, hsa-miR-6856-3p, hsa-miR-6857-5p, hsa-miR-6859-5p, hsa-miR-6860, hsa-miR-6862-5p, hsa-miR-6864-3p, hsa-miR-6873-3p, hsa-miR-6882-5p, hsa-miR-6883-3p, hsa-miR-6884-3p, hsa-miR-6884-5p, hsa-miR-6885-3p,
hsa-miR-6886-3p, hsa-miR-6890-5p, hsa-miR-7-5p, hsa-miR-7109-3p, hsa-miR-7110-3p, hsa-miR-7155-3p, hsa-miR-7159-5p, hsa-miR-7160-5p, hsa-miR-7161-5p, hsa-miR-7162-3p, hsa-miR-744-3p, hsa-miR-759, hsa-miR-761, hsa-miR-764, hsa-miR-769-3p, hsa-miR-7843-3p, hsa-miR-7845-5p, hsa-miR-7856-5p, hsa-miR-8055, hsa-miR-8063, hsa-miR-8077, hsa-miR-8083, hsa-miR-8087, hsa-miR-8089, hsa-miR-8485,
hsa-miR-877-3p, hsa-miR-877-5p, hsa-miR-887-5p, hsa-miR-891a-3p, hsa-miR-9-5p, hsa-miR-924, hsa-miR-92a-3p, hsa-miR-92b-3p, hsa-miR-93-3p, hsa-miR-93-5p, hsa-miR-939-3p, hsa-miR-942-3p, hsa-miR-95-5p, hsa-miR-98-5p

microRNA set: T cell differentiation (GO:0030217)
